NME3 (Homo sapiens): relations recorded in curated interaction databases

NME3 interacts with AAR2 (BioGRID) [PMID 28561026]; AKAP1 (BioGRID) [PMID 34079125]; ALDH3B1 (BioGRID) [PMID 33961781]; APP (BioGRID) [PMID 21832049]; BBS1 (BioGRID) [PMID 33961781]; BBS2 (IntAct/BioGRID) [PMID 28514442, 33961781]; BBS4 (IntAct/BioGRID) [PMID 28514442, 33961781]; BBS5 (IntAct/BioGRID) [PMID 28514442, 33961781]; BBS7 (IntAct/BioGRID) [PMID 28514442, 33961781]; BBS9 (IntAct/BioGRID) [PMID 28514442, 33961781]; BCAR1 (BioGRID) [PMID 33001583]; BSG (BioGRID) [PMID 34709727]; C15orf48 (BioGRID) [PMID 27499296]; CCNF (BioGRID) [PMID 36114006]; CHCHD4 (BioGRID) [PMID 24981860]; CLTCL1 (BioGRID) [PMID 33961781]; COX14 (IntAct/BioGRID) [PMID 29568061]; CTSL (BioGRID) [PMID 34709727]; DESI1 (IntAct/BioGRID) [PMID 32296183]; DUSP22 (BioGRID) [PMID 27432908]; DUSP23 (BioGRID) [PMID 27432908]; DUSP6 (BioGRID) [PMID 27432908]; DUSP9 (BioGRID) [PMID 27432908]; EHD1 (BioGRID) [PMID 33961781]; ESR1 (IntAct/BioGRID) [PMID 31527615].
NME3 interacts with ESR2 (BioGRID) [PMID 29509190]; EXD2 (IntAct/BioGRID) [PMID 28514442, 33961781]; FGFR3 (IntAct/BioGRID) [PMID 35384245]; FLT3 (IntAct/BioGRID) [PMID 35384245]; FLT4 (IntAct/BioGRID) [PMID 35384245]; FXR1 (IntAct/BioGRID) [PMID 21653829]; FXR2 (IntAct/BioGRID) [PMID 21653829]; GPAT2 (BioGRID) [PMID 33961781]; HEATR6 (BioGRID) [PMID 33961781]; HSCB (IntAct/BioGRID) [PMID 28380382]; HSPA1A (BioGRID) [PMID 32687490]; HSPA1B (BioGRID) [PMID 32687490]; HSPA7 (BioGRID) [PMID 32687490]; HSPA8 (BioGRID) [PMID 32687490]; HTR2A (IntAct/DIP/HPRD) [PMID 16537434]; IFT27 (IntAct) [PMID 27173435]; INTS11 (IntAct/BioGRID) [PMID 24981860]; JAM2 (IntAct/BioGRID) [PMID 21988832]; MAP3K15 (BioGRID) [PMID 24981860]; MGST3 (IntAct/BioGRID) [PMID 29568061]; MROH1 (BioGRID) [PMID 33961781]; MTCH2 (BioGRID) [PMID 32877691]; NME1 (IntAct/BioGRID/HPRD) [PMID 11042679, 16189514, 25416956, 28514442, 31515488, 33961781]; NME2 (IntAct/BioGRID/HPRD) [PMID 11042679, 16169070, 28514442, 33961781]; NME2P1 (IntAct/BioGRID) [PMID 28514442, 33961781].
NME3 interacts with NME4 (IntAct/BioGRID) [PMID 27499296, 28514442, 33961781]; NRBP1 (BioGRID) [PMID 33961781]; NRP1 (BioGRID) [PMID 34709727]; NUBP2 (BioGRID) [PMID 33961781]; OCIAD1 (BioGRID) [PMID 32877691]; PEX14 (IntAct/BioGRID) [PMID 28514442]; PHLDA3 (IntAct) [PMID 17353931]; PLD3 (BioGRID) [PMID 35007762]; PLD6 (BioGRID) [PMID 35007762]; PLEKHA4 (BioGRID) [PMID 31091453]; PLGRKT (IntAct/BioGRID) [PMID 29568061]; PRKAG1 (BioGRID) [PMID 33961781]; PTRH2 (BioGRID) [PMID 29568061]; RNF2 (BioGRID) [PMID 24457600]; RPS6KB2 (BioGRID) [PMID 25324306]; SFXN1 (IntAct/BioGRID) [PMID 29568061]; SFXN2 (BioGRID) [PMID 33961781]; SGTA (IntAct/BioGRID/HPRD) [PMID 16189514, 25416956, 32296183]; SGTB (IntAct/BioGRID) [PMID 32296183]; SLC25A29 (BioGRID) [PMID 33961781]; SLC25A4 (BioGRID) [PMID 33961781]; SLC25A40 (BioGRID) [PMID 33961781]; SSR1 (BioGRID) [PMID 24981860]; TGOLN2 (BioGRID) [PMID 35696571]; TKFC (BioGRID) [PMID 33961781].
NME3 interacts with TMPRSS11B (BioGRID) [PMID 34709727]; TMPRSS4 (BioGRID) [PMID 34709727]; TOMM20 (IntAct/BioGRID) [PMID 29568061]; TOMM22 (IntAct/BioGRID) [PMID 29568061]; TTC8 (IntAct/BioGRID) [PMID 28514442, 33961781]; TUBA1A (IntAct/BioGRID) [PMID 29568061, 33961781]; TUBB (BioGRID) [PMID 33961781]; TUBB1 (BioGRID) [PMID 33961781]; TUBB2A (BioGRID) [PMID 33961781]; TUBB8 (BioGRID) [PMID 33961781]; UBB (BioGRID) [PMID 33961781]; UBQLN1 (IntAct/BioGRID) [PMID 25416956, 32296183]; UBQLN2 (IntAct/BioGRID) [PMID 32296183]; UBQLN4 (IntAct/BioGRID/HPRD) [PMID 16713569]; UBR4 (BioGRID) [PMID 33961781]; VCP (BioGRID) [PMID 29540532]; VDAC3 (BioGRID) [PMID 33961781]; VPS33B (BioGRID) [PMID 29778605]; XPO5 (BioGRID) [PMID 33961781].